Organism: Homo sapiens
Source: DGIdb

Targets (4):
- TYK2 (tyrosine kinase 2): inhibitor; GuideToPharmacology
- JAK2 (Janus kinase 2): inhibitor; GuideToPharmacology
- JAK1 (Janus kinase 1): inhibitor; GuideToPharmacology
- JAK3 (Janus kinase 3): inhibitor; GuideToPharmacology

Compound: LORPUCITINIB
